Phenylketonuria
Homo sapiens, Harmonizome dataset DISEASES Text-mining Gene-Disease Association Evidence Scores 2025

An amino acid metabolic disorder that is characterized by a mutation in the gene for the hepatic enzyme phenylalanine hydroxylase (PAH), rendering it nonfunctional. (Human Disease Ontology, DOID_9281)

Set type: disease
Association: gene-disease associations from automated text-mining of biomedical literature
Measurement: association by text-mining

Genes (368):
PAH, QDPR, DNAJC12, PCBD1, SPR, ACADM, ADSL, FAH, OTC, GCDH, CFTR, HMGCL, MMACHC, ACADVL, HPD, BTD, HADHA, SLC25A13, SLC22A5, PTS, SMN2, GCH1, NAGS, AGMO, CSN3,
TH, SMN1, PCCB, BCKDHB, ACADS, DDC, TTR, TYR, SLC6A19, GJB2, GALT, GAMT, MTHFR, GPX6, GPX3, GPX5, ATP7B, IDUA, GPX7, INS, GPX8, TPH1, GPX2, CBS, ALB,
GLA, HBB, CPT2, G6PD, BCKDHA, SLC7A5, ETFDH, IDS, TPH2, GALC, MECP2, PCCA, FMR1, MMUT, H6PD, CPS1, SERPINA1, GALK1, DMD, CYP21A2, DHFR, DHFR2, GCHFR, MAT1A, PCSK9,
TAT, MAOA, ACAD8, HGD, MMAA, ASL, MCCC1, MMADHC, F9, ASS1, ACADSB, SLC26A4, APOE, GPR139, HADH, TMLHE, ADA, SLC6A8, COMT, SHANK3, MAOB, NLGN4X, BRCA1, SLC7A7, AGXT,
OAT, APOB, LDLR, PNPO, HAL, TNF, NIPSNAP1, MMAB, ERF, ETFA, LALBA, IL6, SLC6A4, GATM, BDNF, NPC1, GLDC, HBE1, GPT, GSTZ1, GCG, POMC, SUOX, HMGCR, SHANK2,
GALNS, NLGN3, ALAD, PRODH, MCCC2, ALDH5A1, IL1B, SLC25A20, MGAM, RPE65, BRCA2, MBP, GHRL, COQ5, SLC2A1, SLC3A2, SLC25A15, SI, AMT, CEP290, CKB, NRXN1, SLC6A3, HLCS, CKM,
CKMT2, BCKDK, IFNG, BCL11A, CKMT1B, QTRT2, MTR, OXCT2, HBA2, LMBRD1, ALDH7A1, APOBEC1, CRP, NOS3, IGF1, NAGLU, ARSA, IL10, PKM, CDA, SHANK1, DNAJB1, TYMP, UPB1, BGLAP,
UGT1A1, AHCY, UGT1A10, CTRB2, OR6C65, HBA1, APP, NPC2, MTOR, CTRB1, SLC3A1, UGT1A8, TP53, ANGPTL3, TPP1, UGT1A6, ACY1, DRD2, UGT1A4, NKX2-5, GCSH, LEP, OPHN1, MCEE, FTO,
CTH, XYLT2, UGT1A7, DRD4, G6PC3, DLD, SLC18A2, ASNS, TMC1, CD4, ASPG, CHD7, STXBP1, POLR3A, ARG1, SLC6A20, NLGN2, UBE3A, SNCA, SUMF1, PPARG, HBD, TSC2, G6PC2, POR,
LRTOMT, NLGN4Y, GRIN2B, PMM2, LPL, SOD1, IL2RG, PTH, MOCS1, GRM5, ASPA, IVD, PTEN, PPP1R12C, SLC7A9, HFE, SERPINA7, HSPE1, DUOX2, CNTNAP2, DBH, SNAP25, NOS1, CP, CYP1A2,
COQ7, PC, ABCG5, GLB1, ARG2, MAPT, DIO1, COQ4, FKBP14, HTT, CYP2D6, TBX5, HAO2, PHGDH, PXDN, CDKL5, GAPDH, KCNJ11, PGM1, DHCR7, COQ8A, GRIN2A, NANS, PXDNL, CASR,
MYO7A, PPIG, OXT, APOA5, SLC22A4, DUOXA2, SLC12A6, GATA4, GPR142, HSPA4, PYY, AFP, LIPA, L2HGDH, CPT1A, IYD, NLGN1, QTRT1, DAO, MAF, MOCS2, FBN1, EIF2B2, PLP1, BCAT2,
CDH9, SGSH, LTF, ABCA4, AARS2, SLC7A8, ACTB, CD34, GLYCTK, GLB1L, CDH10, SLC2A2, ASMT, NAT2, HNF1A, UNG, SUCLA2, C4A, SLC16A2, RHO, MC4R, ATP12A, ATP4A, PYROXD2, KYAT1,
RPP30, OXTR, GUSB, NF1, NAXE, TGFB1, ABCB11, KIAA0319L, ALDH4A1, DNAJB2, DNAH8, CD8A, TCF7L2, TBL1X, CHRNE, POLG, SLC6A15, SMAD9, MYBPC3, HYKK, STAP1, GLUL, DARS2, COQ6, ACE,
PDSS1, MB, HGSNAT, SLC43A2, SLC1A5, LAMA2, APOA1, COQ9, GABRB3, COL4A3, MLYCD, ACADL, OR6C6, FOXG1, TAS2R1, SLC19A3, CCR5, NRXN2
